Mesenteric artery ischemia
Homo sapiens, Enrichr library Rare Diseases GeneRIF ARCHS4 Predictions

Set type: genes associated with a disease
Resource: https://www.ncbi.nlm.nih.gov/gene/about-generif

Genes (200):
ACP5, ACSL1, ACTA1, ACTN1, ACTR2, ACTR3, ADAMTSL4, ADCY7, AHNAK, ANXA11, AP5B1, ARAP1, ARHGAP31, ARHGEF11, ARHGEF2, ASB10, ATP2A2, BCL6, BLTP2, BTBD1, C10orf71, CAST, CCR1, CCR5, CD300LB,
CD68, CD84, CD93, CEBPB, CHPF2, CHST11, CHST15, CKM, CKMT2, CORO6, COX6A2, CREG1, CSF2RB, CTSB, CTSS, CTSZ, CYBB, CYP27A1, DCAF6, DHRS7C, DNASE1L1, DOCK2, DYSF, EFHD2, EHBP1L1,
ELF4, EMILIN2, ENG, ESRRA, FGL2, FGR, FHL3, FHOD1, FITM1, FLII, FOXO4, FPR3, FURIN, FYCO1, GM2A, GNAI2, GNS, GRN, HCK, HEXB, HHATL, HK3, IFI30, IFNGR2, IGF2R,
IL13RA1, IL17RA, ILRUN, IQGAP1, ISY1-RAB43, ITGAM, ITGAX, KIF1C, KLF13, KLHL38, LAMP1, LASP1, LCP1, LDHD, LHFPL2, LIPA, LMOD2, LRP10, LYN, MAN2B1, MAP3K3, MAPKAPK2, MAPKAPK3, MCL1, MEF2D,
MFN2, MGAT1, MINK1, MRC1, MSN, MYH7, MYH9, MYL3, MYO18A, MYO9B, MYOM2, NADK, NCEH1, NCF2, NCKAP1L, NFE2L1, NIBAN1, NLRC4, NPL, NUCB1, OGDH, OGFRL1, OPTN, OSCAR, PACSIN2,
PECAM1, PERM1, PICALM, PIK3AP1, PIK3R5, PLCB2, PLEKHM2, PLEKHO2, PLXND1, PNPLA6, PPM1M, PPP1R18, PPP3R1, PPTC7, PRKACA, PRKCD, PSAP, PTPRE, PTPRJ, PXN, RAB35, RAPGEF1, RHOQ, RPS6KA1, RRAD,
RXRA, SAMHD1, SBNO2, SEC14L1, SH2B3, SH3BP5L, SHISA4, SIGLEC9, SIRPA, SLAMF8, SLC15A3, SLC6A6, SPI1, STAT6, STK40, SYNPO, TBC1D2, TBC1D2B, TCAP, TCIRG1, TEP1, TGFB1, TGFBR2, TGOLN2, THEMIS2,
TLN1, TLR1, TLR2, TLR4, TLR8, TMBIM1, TMEM127, TNNC1, TOM1, TRAPPC10, TRIM25, TRIM54, TXLNB, UNC93B1, UPF1, VASP, WDFY4, WDR1, WDTC1, WIPF1, YBX3, ZDHHC5, ZDHHC7, ZNF710, ZYX
